ectoderm
Danio rerio, FishEnrichr library Phenotype GeneRIF

Set type: genes linked to the term through PubMed papers that mention both

Genes (10):
- akt1 (AKT serine/threonine kinase 1)
- and1 (actinodin1)
- foxi1 (forkhead box i1)
- frzb (frizzled related protein)
- gpc4 (glypican 4)
- tdgf1 (teratocarcinoma-derived growth factor 1)
- wls (Wnt ligand secretion mediator)
- wnt4 (wingless-type MMTV integration site family, member 4)
- wnt5b (wingless-type MMTV integration site family, member 5b)
- wnt9a (wingless-type MMTV integration site family, member 9A)
